Organism: Homo sapiens
Source: Harmonizome dataset LOCATE Curated Protein Localization Annotations (part 2 of 2)
Set type: cellular component
Association: protein-cellular component associations from low-throughput or high-throughput protein localization assays
Measurement: association by data aggregation

Genes, continued:
MTOR, MTPAP, MTPN, MTREX, MTRF1, MTRF1L, MTSS1, MTTP, MTUS1, MTX1, MTX2, MUC1, MUC16, MUC2, MUL1, MUSTN1, MUTYH, MVP, MX1, MX2, MXD4, MXI1, MYADML, MYB, MYBBP1A,
MYBL1, MYBL2, MYC, MYCBP, MYCBP2, MYCL, MYCN, MYCT1, MYD88, MYEF2, MYH11, MYH9, MYL10, MYL6, MYLIP, MYO18A, MYO18B, MYO1B, MYO6, MYO9B, MYOCD, MYOD1, MYOF, MYPN, MYPOP,
MYRIP, MYSM1, MYT1, MYT1L, MZF1, N4BP3, NAA10, NAA15, NAA20, NAA38, NAAA, NAB1, NACA, NACC1, NAGA, NAGLU, NAGPA, NAGS, NAIP, NANOG, NANOGNB, NAP1L2, NAP1L3, NAP1L4, NAPA,
NAPG, NARF, NASP, NAT10, NAT9, NAV1, NAV3, NAXE, NBEA, NBN, NCALD, NCAPD2, NCAPD3, NCAPG, NCAPH, NCBP1, NCF4, NCK2, NCKIPSD, NCLN, NCOA1, NCOA2, NCOA3, NCOA5, NCOA6,
NCOA7, NCOR1, NCOR2, NCS1, NDC1, NDC80, NDE1, NDEL1, NDFIP1, NDN, NDP, NDRG1, NDRG2, NDRG4, NDST1, NDST3, NDUFA1, NDUFA10, NDUFA11, NDUFA13, NDUFA2, NDUFA5, NDUFA6, NDUFA7, NDUFA8,
NDUFA9, NDUFAB1, NDUFAF1, NDUFAF3, NDUFB1, NDUFB10, NDUFB5, NDUFB7, NDUFB8, NDUFS4, NDUFS5, NDUFS6, NDUFS7, NDUFS8, NDUFV2, NDUFV3, NEBL, NECAB3, NECAP2, NEDD4, NEDD8, NEDD9, NEIL1, NEIL2, NEK1,
NEK11, NEK3, NEK5, NEK6, NEK9, NELFA, NELFB, NELFCD, NELFE, NEMF, NES, NET1, NEU1, NEU4, NEURL1, NEUROD4, NEUROD6, NEUROG3, NF2, NFAT5, NFATC1, NFATC2, NFATC3, NFATC4, NFE2,
NFE2L3, NFIA, NFIB, NFIC, NFIL3, NFIX, NFKB1, NFKBIA, NFKBIB, NFKBIE, NFKBIZ, NFS1, NFU1, NFX1, NFYA, NFYB, NFYC, NGDN, NGRN, NHLH1, NHLH2, NHLRC1, NHP2, NHS, NIBAN2,
NICN1, NIN, NIP7, NIPBL, NIPSNAP1, NIPSNAP2, NISCH, NKRF, NKX2-1, NKX2-2, NKX2-3, NKX2-8, NKX3-1, NKX3-2, NKX6-1, NKX6-2, NKX6-3, NLE1, NLK, NLN, NLRP1, NME1, NME1-NME2, NME2, NME3,
NME4, NME8, NMNAT1, NMNAT2, NMNAT3, NNT, NOB1, NOL10, NOL12, NOL3, NOL4, NOL6, NOL7, NOL8, NOL9, NOLC1, NOMO1, NONO, NOP10, NOP14, NOP2, NOP53, NOP56, NOP58, NOP9,
NOS3, NOSIP, NOSTRIN, NOTCH1, NOTCH2, NOTCH4, NOVA1, NOX1, NPAS2, NPAS3, NPAS4, NPAT, NPC1, NPC2, NPEPPS, NPHP3, NPHS2, NPIPA1, NPM1, NPM2, NPRL2, NPTX1, NQO1, NR1D2, NR1H3,
NR1I2, NR1I3, NR2C1, NR2C2, NR2C2AP, NR2E3, NR2F1, NR2F6, NR3C1, NR4A1, NR4A2, NR4A3, NR5A2, NR6A1, NRAP, NRAS, NRBP1, NREP, NRF1, NRGN, NRIP1, NRL, NRM, NRP1, NRSN2,
NSA2, NSD1, NSD2, NSDHL, NSF, NSFL1C, NSG1, NSG2, NSL1, NSMCE1, NSMCE3, NSUN2, NT5C1B, NT5C1B-RDH14, NT5C3A, NT5M, NTAN1, NTF3, NTHL1, NTMT1, NTRK1, NUBP1, NUCB1, NUCKS1, NUCLEOLIN,
NUDC, NUDCD2, NUDT1, NUDT11, NUDT12, NUDT16L1, NUDT21, NUDT6, NUDT9, NUF2, NUFIP1, NUMA1, NUMB, NUP107, NUP153, NUP155, NUP160, NUP210, NUP214, NUP37, NUP42, NUP43, NUP50, NUP54, NUP58,
NUP62, NUP85, NUP88, NUP93, NUP98, NUPR1, NUSAP1, NUTF2, NUTM1, NVL, NXF1, NXF2, NXF3, NXN, OAS1, OAS2, OAS3, OASL, OAT, OBI1, OCA2, OCIAD1, OCM2, OCRL, ODAD2,
ODC1, OGDH, OGFOD2, OGG1, OGN, OGT, OIT3, OLA1, OLFM1, OLFM3, OLIG1, OLIG2, ONECUT1, ONECUT2, OPA1, OPA3, OPALIN, OPRK1, OPTN, ORC1, ORC2, ORC3, ORC4, ORC5, ORC6,
ORMDL2, OSBPL1A, OSBPL2, OSBPL3, OSBPL5, OSBPL6, OSBPL7, OSR1, OSR2, OSTF1, OTC, OTOG, OTOR, OTP, OTUD7A, OTX1, OTX2, OVOL1, OXA1L, OXCT1, OXCT2, OXR1, OXSM, OXSR1, P2RX2,
P2RX4, P2RY11, P3H2, P3H4, P4HA1, P4HA2, P4HTM, PA2G4, PABIR2, PABPC3, PABPN1, PACS1, PACS2, PAFAH1B1, PAICS, PAK1, PAK1IP1, PAK2, PAK4, PAK5, PAK6, PALLD, PALS2, PAM, PAM16,
PAOX, PAPOLA, PAPOLB, PAPOLG, PAPPA2, PAPSS1, PAPSS2, PAQR7, PAQR8, PARD6A, PARG, PARK7, PARL, PARM1, PARN, PARP1, PARP14, PARP2, PARP3, PARP4, PARP6, PARP8, PARVA, PASD1, PATZ1,
PAWR, PAX1, PAX2, PAX3, PAX5, PAX6, PAX7, PAX8, PAX9, PAXBP1, PAXIP1, PBK, PBRM1, PBX1, PBX3, PBX4, PC, PCBD1, PCBD2, PCBP1, PCBP2, PCCA, PCDHA1, PCDHA10, PCDHA11,
PCDHA12, PCDHA13, PCDHA2, PCDHA3, PCDHA4, PCDHA5, PCDHA6, PCDHA7, PCDHA8, PCDHA9, PCDHAC1, PCDHAC2, PCGF2, PCGF5, PCIF1, PCK2, PCLAF, PCM1, PCNA, PCNT, PCNX4, PCSK2, PCSK5, PCSK6, PCYT1B,
PDC, PDCD11, PDCD2, PDCD5, PDCD6, PDCD6IP, PDCD7, PDE3A, PDE3B, PDE4D, PDE4DIP, PDE5A, PDE6G, PDGFB, PDGFRA, PDGFRB, PDHA1, PDHA2, PDHX, PDIA2, PDIA3, PDIA4, PDIA5, PDIA6, PDILT,
PDK1, PDK3, PDK4, PDLIM2, PDLIM5, PDLIM7, PDP1, PDP2, PDPR, PDS5A, PDS5B, PDSS1, PDSS2, PDX1, PDZD2, PDZD4, PDZRN4, PEA15, PEBP4, PEDS1, PEDS1-UBE2V1, PEG10, PELO, PELP1, PEMT,
PENK, PER1, PER2, PER3, PERP, PES1, PEX1, PEX10, PEX11A, PEX11B, PEX11G, PEX13, PEX14, PEX16, PEX19, PEX2, PEX26, PEX5, PFDN5, PFKFB1, PFKFB2, PGAP1, PGAP3, PGK1, PGRMC1,
PGS1, PHACTR3, PHB1, PHC1, PHC2, PHF1, PHF12, PHF19, PHF2, PHF20, PHF3, PHF5A, PHF6, PHF7, PHF8, PHKA1, PHLDA1, PHLPP1, PHOX2A, PHOX2B, PHPT1, PHTF1, PHTF2, PHYH, PHYHIPL,
PHYKPL, PI4K2A, PI4K2B, PI4KA, PI4KB, PIAS1, PIAS2, PIAS4, PICALM, PICK1, PIGA, PIGB, PIGH, PIGK, PIGM, PIGN, PIGO, PIGQ, PIGT, PIGZ, PIK3C2G, PIK3CG, PIK3R2, PIK3R5, PIKFYVE,
PIN1, PIN4, PINX1, PIP4K2B, PIP5K1A, PIPOX, PISD, PITPNM3, PITX1, PITX2, PITX3, PJA2, PKD1, PKIA, PKIB, PKMYT1, PKN1, PKN3, PKNOX1, PKNOX2, PKP1, PKP2, PKP3, PKP4, PLA2G12A,
PLA2G15, PLA2G2A, PLA2G5, PLA2G6, PLA2G7, PLAG1, PLAGL2, PLCB1, PLCB2, PLCB3, PLCD4, PLCG1, PLCL2, PLD1, PLD2, PLEC, PLEKHA1, PLEKHA2, PLEKHA3, PLEKHA8, PLEKHF2, PLEKHN1, PLEKHO1, PLIN2, PLIN3,
PLK1, PLK2, PLK3, PLK4, PLN, PLOD2, PLOD3, PLP1, PLP2, PLPBP, PLPP2, PLPP7, PLRG1, PLSCR3, PLXNB3, PMAIP1, PMEL, PMF1, PMF1-BGLAP, PML, PMM2, PMPCA, PMS1, PMS2, PMS2P2,
PNKD, PNKP, PNMA1, PNMA2, PNMA3, PNMA8A, PNN, PNO1, PNPLA10P, PNPLA6, PNPLA8, PNRC1, POFUT2, POFUT3, POGLUT2, POGZ, POLA1, POLB, POLD2, POLD3, POLD4, POLDIP2, POLDIP3, POLE, POLE2,
POLE3, POLE4, POLG, POLG2, POLH, POLI, POLK, POLL, POLM, POLN, POLQ, POLR1A, POLR1B, POLR1C, POLR1D, POLR1F, POLR1H, POLR2A, POLR2B, POLR2C, POLR2E, POLR2F, POLR2G, POLR2H, POLR2J,
POLR2J2, POLR2K, POLR2L, POLR2M, POLR3D, POLR3E, POLR3F, POLR3H, POLR3K, POLRMT, POM121, POMC, POMT1, POMT2, POP1, POP4, POP5, POP7, POR, POU2F1, POU2F3, POU3F1, POU3F2, POU3F3, POU3F4,
POU6F1, POU6F2, PPA1, PPA2, PPAN, PPARA, PPARD, PPARG, PPARGC1A, PPAT, PPBP, PPFIA1, PPHLN1, PPIB, PPIC, PPIE, PPIF, PPIH, PPIL1, PPIL2, PPL, PPM1A, PPM1D, PPM1G, PPM1J,
PPM1K, PPP1CA, PPP1CB, PPP1CC, PPP1R10, PPP1R13B, PPP1R16B, PPP1R7, PPP1R8, PPP1R9A, PPP1R9B, PPP2CB, PPP2R1B, PPP2R2C, PPP2R3A, PPP2R3B, PPP2R3C, PPP2R5C, PPP2R5D, PPP3CA, PPP3CB, PPP4C, PPP4R1, PPP4R2, PPP4R3A,
PPP5C, PPP6C, PPT1, PPT2, PQBP1, PRAC1, PRAM1, PRC1, PRCC, PRCP, PRDM10, PRDM11, PRDM15, PRDM16, PRDM2, PRDM4, PRDM5, PRDM8, PRDM9, PRDX1, PRDX3, PRDX4, PRDX5, PRDX6, PREB,
PREP, PREX2, PRICKLE1, PRICKLE3, PRIM1, PRIM2, PRKAA2, PRKACA, PRKAR2B, PRKCA, PRKCB, PRKCD, PRKCE, PRKCG, PRKCI, PRKCQ, PRKCSH, PRKCZ, PRKD1, PRKDC, PRKG1, PRKN, PRKRIP1, PRKX, PRKY,
PRLR, PRM1, PRMT1, PRMT2, PRMT3, PRMT6, PRNP, PROCR, PROP1, PRP4K, PRPF18, PRPF19, PRPF3, PRPF4, PRPF40A, PRPF6, PRPF8, PRPH, PRR13, PRRC2A, PRRX1, PRSS16, PRSS23, PRSS33, PRSS8,
PRTN3, PSAP, PSAPL1, PSEN1, PSEN2, PSENEN, PSIP1, PSKH1, PSMA1, PSMA2, PSMA3, PSMA4, PSMA5, PSMA6, PSMA7, PSMA8, PSMB3, PSMB5, PSMB6, PSMB7, PSMB8, PSMB9, PSMC1, PSMC3IP, PSMC4,
PSMC5, PSMD10, PSMD14, PSMD7, PSMD9, PSME1, PSME2, PSME3, PSME3IP1, PSME4, PSMF1, PSMG2, PSPC1, PSTPIP2, PTBP1, PTBP3, PTCH2, PTDSS2, PTEN, PTF1A, PTGES2, PTGES3, PTGFRN, PTGIS, PTGS1,
PTGS2, PTHLH, PTK2, PTK2B, PTK6, PTMS, PTN, PTP4A1, PTP4A2, PTP4A3, PTPA, PTPN1, PTPN14, PTPN18, PTPN2, PTPN21, PTPN22, PTPN9, PTPRE, PTPRN, PTPRR, PTRH2, PTS, PTTG1IP, PUM2,
PUM3, PURA, PURB, PURG, PUS1, PUS7L, PWP1, PWP2, PXMP4, PXN, PXT1, PYCR1, PYGB, PYGM, PYGO1, PYGO2, PYHIN1, QARS, QDPR, QSOX1, QSOX2, R3HDM2, RAB10, RAB11A, RAB11B,
RAB11FIP1, RAB11FIP2, RAB11FIP3, RAB11FIP4, RAB11FIP5, RAB14, RAB15, RAB17, RAB18, RAB1A, RAB1B, RAB21, RAB22A, RAB23, RAB24, RAB25, RAB26, RAB27A, RAB29, RAB2A, RAB2B, RAB31, RAB33B, RAB35, RAB36,
RAB37, RAB39B, RAB3A, RAB3B, RAB3C, RAB3D, RAB3GAP2, RAB3IP, RAB40C, RAB43, RAB4A, RAB5A, RAB5B, RAB5C, RAB6A, RAB6B, RAB6C, RAB6D, RAB7B, RAB8A, RAB8B, RAB9A, RABEP1, RABEP2, RABEPK,
RABGAP1, RAC1, RACGAP1, RACK1, RAD1, RAD17, RAD18, RAD21, RAD23A, RAD23B, RAD50, RAD51, RAD51B, RAD51C, RAD51D, RAD52, RAD54B, RAD54L, RAD54L2, RAD9A, RAD9B, RADIL, RAE1, RAF1, RAG1,
RAI1, RALGAPA1, RALGPS2, RAMP1, RAMP2, RAMP3, RAN, RANBP1, RANBP2, RANBP3, RANBP6, RANBP9, RANGAP1, RANGRF, RAP1A, RAP1B, RAPGEF1, RAPGEF3, RAPGEF5, RAPSN, RARA, RARB, RARG, RASGRF1, RASGRF2,
RASGRP1, RASGRP3, RASIP1, RASL10A, RASSF1, RASSF9, RAVER1, RAVER2, RAX, RAX2, RB1, RB1CC1, RBAK, RBAK-RBAKDN, RBBP4, RBBP5, RBBP6, RBBP7, RBBP8, RBCK1, RBFOX1, RBFOX2, RBL1, RBL2, RBM10,
RBM11, RBM12, RBM14, RBM14-RBM4, RBM17, RBM19, RBM22, RBM23, RBM27, RBM28, RBM3, RBM34, RBM39, RBM4, RBM48, RBMS1, RBMS2, RBMS3, RBMX, RBMXL2, RBMY1A1, RBMY1B, RBMY1D, RBMY1E, RBMY1F,
RBMY1GP, RBP2, RBPJ, RBPJL, RBSN, RBX1, RC3H2, RCAN1, RCC1L, RCE1, RCHY1, RCL1, RCN1, RCN2, RCOR1, RCOR3, RD3, RDH10, RDH11, RDH14, RDM1, RDX, REC8, RECQL, RECQL4,
RECQL5, REEP6, REG1A, REL, RELB, RELN, REN, RENBP, RERE, RERG, REST, REV1, REV3L, REXO1, REXO2, REXO4, RFC1, RFC2, RFC3, RFC5, RFNG, RFX1, RFX2, RFX3, RFX4,
RFX5, RFX7, RFXANK, RFXAP, RGCC, RGL3, RGL4, RGMA, RGN, RGS10, RGS12, RGS14, RGS16, RGS3, RGS4, RGS6, RGS7, RGS8, RHOA, RHOB, RHOBTB1, RHOF, RHOG, RHOJ, RHOQ,
RHOT1, RHOT2, RHOXF2, RICTOR, RIDA, RIF1, RILP, RIMS1, RIN2, RIN3, RIOX2, RIPK3, RIT2, RLF, RLIM, RMDN3, RNASE4, RNASEH1, RNASEH2A, RND2, RND3, RNF11, RNF111, RNF112, RNF113A,
RNF114, RNF115, RNF128, RNF13, RNF130, RNF14, RNF141, RNF144A, RNF144B, RNF170, RNF180, RNF19A, RNF2, RNF20, RNF208, RNF216, RNF24, RNF25, RNF32, RNF34, RNF38, RNF4, RNF40, RNF5, RNF6,
RNF7, RNF8, RNMT, RNPC3, RNPS1, RO60, ROCK1, ROGDI, ROR1, ROR2, RORB, RORC, RP1, RP9, RPA1, RPA2, RPA3, RPAIN, RPF1, RPF2, RPGR, RPH3A, RPH3AL, RPL10, RPL10A,
RPL10L, RPL11, RPL12, RPL13, RPL14, RPL15, RPL17, RPL18, RPL22, RPL26, RPL27A, RPL28, RPL3, RPL31, RPL34, RPL36, RPL4, RPL6, RPL7, RPL8, RPL9, RPLP0, RPLP2, RPN1, RPP14,
RPP21, RPP25, RPP38, RPP40, RPRD1A, RPS14, RPS18, RPS19BP1, RPS23, RPS24, RPS27, RPS3, RPS3A, RPS4X, RPS6, RPS6KA1, RPS6KA2, RPS6KA3, RPS6KA4, RPS6KA5, RPS6KB1, RPS6KB2, RPS6KC1, RPSA, RRAGA,
RRAGC, RRAGD, RRAS2, RREB1, RRM2, RRM2B, RRN3, RRP1, RRP12, RRP15, RRP1B, RRP7A, RRP8, RRP9, RRS1, RSAD2, RSF1, RSL1D1, RSL24D1, RSPH1, RSPH6A, RTCA, RTEL1, RTN1, RTN2,
RTN3, RTN4, RTN4IP1, RTN4R, RTRAF, RUFY1, RUNX1, RUNX1T1, RUNX2, RUNX3, RUSC1, RUVBL1, RUVBL2, RWDD3, RXRA, RXRB, RXRG, RYR1, S100A1, S100A10, S100A13, S100A16, S100A2, S100A6, S100A7,
S100B, S100PBP, SAC3D1, SACM1L, SACS, SAFB, SAFB2, SALL1, SALL2, SALL3, SALL4, SAMD12, SAMHD1, SAMSN1, SAP130, SAP18, SAR1A, SAR1B, SARS1, SART1, SART3, SASH1, SAT1, SATB1, SAV1,
SBDS, SBF1, SC5D, SCAF11, SCAF4, SCAMP1, SCAMP2, SCAMP3, SCAMP5, SCAND1, SCAND2P, SCAND3, SCAP, SCAPER, SCARA3, SCARB2, SCD, SCD5, SCFD1, SCG3, SCG5, SCGB1A1, SCGN, SCMH1, SCML1,
SCML2, SCNM1, SCO2, SCP2, SCRG1, SCRT1, SCYL2, SCYL3, SDAD1, SDCBP, SDCCAG8, SDF2L1, SDF4, SDHA, SDHB, SDHC, SEBOX, SEC11A, SEC11C, SEC13, SEC14L1, SEC14L2, SEC14L3, SEC14L4, SEC22A,
SEC22B, SEC22C, SEC23A, SEC23B, SEC23IP, SEC24C, SEC24D, SEC31A, SEC61A1, SEC61G, SEC62, SEC63, SECISBP2, SECTM1, SEL1L, SELE, SELENBP1, SEM1, SEMA3B, SEMA4F, SENP1, SENP2, SENP3, SENP7, SEPTIN10,
SEPTIN11, SEPTIN2, SEPTIN3, SEPTIN4, SEPTIN5, SEPTIN6, SEPTIN7, SEPTIN8, SERBP1, SERF2, SERHL, SERP1, SERPINA1, SERPINA3, SERPINA5, SERPINB10, SERPINB5, SERPINB8, SERPINF1, SERPINH1, SERTAD1, SERTAD2, SET, SETBP1, SETD2,
SETD7, SETSIP, SF1, SF3A1, SF3A2, SF3A3, SF3B1, SF3B2, SF3B3, SF3B5, SFMBT1, SFPQ, SFSWAP, SFTPB, SFXN1, SFXN3, SGCB, SGCZ, SGK1, SGK3, SGMS1, SGMS2, SGPL1, SGPP1, SGPP2,
SGTA, SH3BGRL3, SH3BP5, SH3KBP1, SH3TC2, SHANK1, SHANK2, SHFL, SHISA5, SHOX, SHOX2, SHPK, SHPRH, SIDT2, SIGMAR1, SIL1, SIM1, SIM2, SIN3A, SINHCAF, SIPA1, SIRT1, SIRT2, SIRT3, SIRT5,
SIRT6, SIVA1, SIX1, SIX2, SIX3, SIX4, SIX5, SIX6, SKI, SKIC2, SKOR1, SKP1, SKP2, SLA, SLA2, SLAMF7, SLBP, SLC10A3, SLC10A7, SLC11A1, SLC11A2, SLC13A3, SLC16A1, SLC17A5, SLC17A6,
SLC18A2, SLC19A4P, SLC1A3, SLC1A5, SLC22A1, SLC22A5, SLC25A1, SLC25A11, SLC25A13, SLC25A14, SLC25A15, SLC25A16, SLC25A17, SLC25A18, SLC25A2, SLC25A20, SLC25A21, SLC25A22, SLC25A23, SLC25A25, SLC25A29, SLC25A3, SLC25A30, SLC25A31, SLC25A35,
SLC25A37, SLC25A38P1, SLC25A4, SLC25A40, SLC25A46, SLC25A47, SLC25A5, SLC25A52, SLC25A53, SLC27A2, SLC27A5, SLC29A2, SLC2A11, SLC2A13, SLC2A4RG, SLC2A8, SLC30A2, SLC30A3, SLC30A4, SLC30A5, SLC30A6, SLC30A7, SLC30A8, SLC30A9, SLC31A1,
SLC31A2, SLC32A1, SLC33A1, SLC35A2, SLC35A3, SLC35A5, SLC35C1, SLC35D1, SLC35D2, SLC35G2, SLC36A1, SLC37A3, SLC37A4, SLC39A1, SLC39A3, SLC39A6, SLC39A7, SLC39A8, SLC3A2, SLC41A2, SLC4A2, SLC51B, SLC52A1, SLC5A7, SLC6A16,
SLC6A3, SLC6A4, SLC6A5, SLC8B1, SLC9A3, SLC9A6, SLC9A7, SLC9A8, SLFN11, SLFN13, SLIRP, SLIT3, SLN, SLTM, SLU7, SLX9P1, SMAD1, SMAD2, SMAD3, SMAD4, SMAD5, SMAD6, SMAD7, SMAD9, SMARCA1,
SMARCA2, SMARCA4, SMARCA5, SMARCAL1, SMARCB1, SMARCC1, SMARCC2, SMARCD1, SMARCD2, SMARCD3, SMARCE1, SMC1A, SMC1B, SMC3, SMC4, SMC5, SMC6, SMG1, SMG6, SMG9, SMN1, SMN2, SMOX, SMPD1, SMPD3,
SMPX, SMU1, SMURF1, SMURF2, SMYD2, SNAI1, SNAI2, SNAP23, SNAP25, SNAP29, SNAPC1, SNAPC2, SNAPC3, SNAPC5, SNAPIN, SNCB, SND1, SNF8, SNN, SNRK, SNRNP200, SNRNP25, SNRNP35, SNRNP40, SNRNP70,
SNRPB, SNRPB2, SNRPC, SNRPD1, SNRPD2, SNRPD3, SNRPF, SNRPN, SNTG1, SNU13, SNUPN, SNURF, SNW1, SNX1, SNX12, SNX13, SNX14, SNX15, SNX16, SNX17, SNX18, SNX2, SNX27, SNX29P1, SNX3,
SNX4, SNX5, SNX6, SOAT1, SOAT2, SOCS7, SOD1, SOD2, SOHLH2, SON, SORBS1, SORBS2, SORBS3, SORT1, SOX1, SOX10, SOX11, SOX12, SOX13, SOX14, SOX15, SOX17, SOX2, SOX21, SOX3,
SOX30, SOX4, SOX5, SOX6, SOX7, SOX8, SOX9, SP1, SP110, SP140, SP140L, SP3, SP4, SP5, SP6, SP7, SP8, SPACA1, SPAG16, SPAG5, SPAG6, SPANXC, SPANXD, SPAST, SPATA7,
SPATC1, SPATC1L, SPATS2L, SPC24, SPCS2, SPCS2P4, SPCS3, SPDYA, SPEF1, SPEN, SPESP1, SPG21, SPG7, SPHAR, SPI1, SPIN2A, SPIN2B, SPIRE1, SPMAP2, SPMIP6, SPN, SPNS1, SPOP, SPOUT1, SPPL2B,
SPPL3, SPRY2, SPRY3, SPTBN1, SPTBN4, SPTBN5, SPTLC1, SPTLC2, SPZ1, SQLE, SQOR, SRC, SRCAP, SRD5A1, SRD5A2, SREBF1, SREBF2, SREK1, SREK1IP1, SRF, SRGN, SRP14, SRP19, SRP68, SRP72,
SRPK1, SRPK2, SRPK3, SRPRA, SRPRB, SRRM1, SRRM2, SRSF1, SRSF10, SRSF11, SRSF12, SRSF4, SRSF5, SRSF6, SRSF7, SRSF8, SRSF9, SRY, SS18, SS18L1, SSBP1, SSBP2, SSBP3, SSBP4, SSH1,
SSH2, SSH3, SSPN, SSR2, SSR3, SSR4, SSRP1, SSTR3, SSX1, SSX2, SSX2IP, SSX3, SSX5, SSX9P, ST13, ST18, ST3GAL1, ST3GAL2, ST3GAL3, ST3GAL4, ST3GAL5, ST3GAL6, ST6GAL1, ST6GALNAC1, ST8SIA1,
ST8SIA2, ST8SIA3, ST8SIA4, ST8SIA5, ST8SIA6, STAB1, STAG1, STAG2, STAM, STAMBP, STAMBPL1, STAP2, STAR, STARD13, STARD3, STARD3NL, STAT1, STAT2, STAT3, STAT4, STAT5A, STAT5B, STAT6, STAU1, STAU2,
STC1, STEAP1, STEAP2, STEAP3, STIM1, STIM2, STK11, STK16, STK17A, STK17B, STK24, STK26, STK32B, STK35, STK39, STK4, STMN1, STMN2, STMN4, STOM, STRA6, STRADA, STRADB, STRBP, STRN3,
STS, STUB1, STX12, STX16, STX18, STX5, STX6, STX7, STX8, STXBP1, STXBP2, STXBP5, STYK1, SUB1, SUDS3, SUFU, SUGP1, SUGT1, SULF1, SUMF1, SUMF2, SUMO1, SUMO2, SUMO3, SUMO4,
SUN1, SUN2, SUOX, SUPT16H, SUPT3H, SUPT4H1, SUPT5H, SURF1, SURF4, SURF6, SUV39H1, SUV39H2, SUZ12, SV2A, SV2B, SV2C, SVIL, SVOP, SWAP70, SYCP1, SYCP2, SYCP3, SYF2, SYMPK, SYN2,
SYN3, SYNCRIP, SYNE1, SYNE2, SYNE3, SYNGAP1, SYNGR1, SYNGR3, SYNJ1, SYNJ2, SYNJ2BP, SYNPO, SYNPO2, SYNPR, SYNRG, SYPL1, SYT1, SYT11, SYT13, SYT2, SYT3, SYT4, SYT5, SYT7, SYT9,
SYTL2, SYTL5, SYVN1, TACC1, TACC2, TACC3, TADA1, TADA2A, TADA2B, TADA3, TAF1, TAF10, TAF11, TAF12, TAF13, TAF15, TAF1A, TAF1B, TAF1C, TAF2, TAF4, TAF5, TAF5L, TAF6, TAF6L,
TAF7, TAF8, TAF9, TAFA1, TAFAZZIN, TAL1, TAL2, TAOK2, TAP2, TAPBP, TAPBPL, TARBP2, TARDBP, TAS1R2, TASP1, TATDN2, TAX1BP1, TAX1BP3, TBC1D1, TBC1D2B, TBCA, TBL1XR1, TBL1Y, TBL2, TBL3,
TBPL1, TBPL2, TBR1, TBX1, TBX15, TBX2, TBX20, TBX3, TBX5, TBX6, TBXAS1, TBXT, TC2N, TCAIM, TCEA1, TCEA2, TCEA3, TCEAL1, TCEAL5, TCERG1, TCF12, TCF15, TCF19, TCF20, TCF21,
TCF23, TCF3, TCF4, TCF7, TCF7L2, TCFL5, TCIRG1, TCL1A, TCL1B, TCOF1, TCP1, TCP10L, TCTN3, TDG, TDP1, TDP2, TDRD7, TEAD1, TEAD3, TEAD4, TECR, TEF, TEKT1, TEKT5, TELO2,
TEN1, TENM4, TENT4A, TENT4B, TEP1, TERF1, TERF1P5, TERF2, TERF2IP, TERT, TESK2, TESMIN, TET1, TEX14, TEX35, TFAM, TFAP2A, TFAP2B, TFAP2C, TFB1M, TFB2M, TFDP2, TFDP3, TFEC, TFIP11,
TFPI2, TG, TGFA, TGFB1I1, TGFBI, TGIF1, TGIF2, TGIF2LX, TGIF2LY, TGM2, TGOLN2, TGS1, THAP1, THAP10, THAP11, THAP12, THAP2, THAP5, THAP6, THAP7, THAP9, THG1L, THOC1, THOC2, THOC3,
THOC5, THRA, THRAP3, THRB, THRSP, THY1, THYN1, TIA1, TIAL1, TIAM1, TIGAR, TIGD6, TIMCC, TIMELESS, TIMM10B, TIMM13, TIMM17A, TIMM17B, TIMM21, TIMM22, TIMM23, TIMM44, TIMM50, TIMM8A, TIMM9,
TIMMDC1, TINF2, TIPARP, TIPIN, TJP1, TJP2, TK2, TLCD3B, TLCD4, TLE1, TLE2, TLE3, TLE4, TLE5, TLE6, TLK2, TLR1, TLR6, TLX1, TLX2, TM7SF2, TM9SF1, TM9SF2, TMA16, TMBIM6,
TMED10, TMED3, TMEM117, TMEM126A, TMEM130, TMEM132A, TMEM143, TMEM14B, TMEM14DP, TMEM168, TMEM185A, TMEM186, TMEM187, TMEM192, TMEM237, TMEM243, TMEM43, TMEM50A, TMEM50B, TMEM9, TMEM91, TMEM98, TMF1, TMLHE, TMPO,
TMPRSS3, TMTC2, TMUB2, TMX1, TNFAIP3, TNFRSF10C, TNFRSF10D, TNFRSF17, TNFRSF1A, TNFRSF6B, TNFSF10, TNFSF12-TNFSF13, TNFSF13, TNIP2, TNK2, TNKS, TNNI1, TNP2, TNPO3, TNRC6A, TOB1, TOB2, TOE1, TOLLIP, TOM1,
TOM1L1, TOMM20, TOMM22, TOMM34, TOMM40, TOMM40L, TOMM7, TOMM70, TOP1, TOP1MT, TOP2A, TOP2B, TOP3A, TOP6BL, TOPBP1, TOPORS, TOR1A, TOR1AIP1, TOR3A, TOX, TOX3, TOX4, TP53, TP53BP1, TP53BP2,
TP53INP1, TP53INP2, TP53RK, TP53TG3, TP73, TPM2, TPM3, TPM4, TPP1, TPPP, TPR, TPRKB, TPSB2, TPSD1, TPSG1, TPST1, TPST2, TPT1, TPTE, TPTE2, TPTE2P2, TPX2, TRA2A, TRADD, TRAF4,
TRAF7, TRAK1, TRAM1, TRAM2, TRAP1, TRAPPC1, TRAPPC10, TRAPPC2, TRAPPC4, TRAPPC6B, TRAPPC8, TRDMT1, TRERF1, TREX1, TREX2, TRHR, TRIB3, TRIM10, TRIM13, TRIM14, TRIM21, TRIM23, TRIM24, TRIM25, TRIM27,
TRIM31, TRIM32, TRIM33, TRIM35, TRIM36, TRIM37, TRIM38, TRIM40, TRIM41, TRIM42, TRIM46, TRIM48, TRIM50, TRIM55, TRIM56, TRIM6, TRIM62, TRIM68, TRIM69, TRIM7, TRIM73, TRIM74, TRIM8, TRIOBP, TRIP12,
TRIP13, TRIP4, TRIP6, TRIT1, TRMT1, TRMT1L, TRMU, TRNT1, TRPC4AP, TRPM3, TRPS1, TRPV1, TRPV3, TRPV4, TRPV5, TSC2, TSC22D1, TSC22D3, TSEN2, TSFM, TSG101, TSHR, TSHZ1, TSHZ3, TSLIG3A,
TSN, TSNAX, TSNAXIP1, TSPO, TSPY1, TSPY3, TSPYL1, TSPYL2, TSR1, TST, TTC8, TTF1, TTF2, TTLL13, TTN, TUB, TUBA1B, TUBA8, TUBB1, TUBB2A, TUBB4B, TUBD1, TUBE1, TUBG1, TUBGCP2,
TUBGCP4, TUBGCP5, TUBGCP6, TUFM, TULP1, TULP3, TUSC3, TUT4, TUT7, TWIST1, TWNK, TXK, TXN, TXN2, TXNDC12, TXNDC2, TXNDC5, TXNIP, TXNL4A, TXNRD2, TYK2, TYMP, TYMS, TYRP1, U2AF1,
U2AF2, UACA, UBA1, UBA2, UBA3, UBA7, UBASH3A, UBC, UBD, UBE2A, UBE2B, UBE2C, UBE2D1, UBE2D3, UBE2E1, UBE2E3, UBE2G1, UBE2G2, UBE2H, UBE2I, UBE2J1, UBE2J2, UBE2L3, UBE2N, UBE2U,
UBE2V1, UBE2V2, UBE3A, UBIAD1, UBL3, UBL4A, UBN1, UBOX5, UBP1, UBQLN1, UBQLN2, UBQLN4, UBR5, UBTF, UBXN11, UCP1, UCP2, UCP3, UFD1, UGCG, UGGT1, UGT1A1, UGT1A3, UGT1A4, UGT1A6,
UGT1A8, UGT1A9, UGT2A1, UGT2B10, UGT2B11, UGT2B17, UGT2B28, UGT2B4, UGT2B7, UHMK1, UHRF1, UHRF2, ULK1, UMPS, UNC50, UNCX, UNG, UNKL, UPF1, UPF2, UPF3A, UPF3B, UPK1A, UPK1B, UPK3A,
UPK3B, UQCC1, UQCR11, UQCRC2, UQCRFS1, URB1, URB2, URI1, USE1, USF1, USF2, USO1, USP1, USP11, USP12, USP16, USP18, USP20, USP24, USP33, USP37, USP39, USP4, USP44, USP48,
USP49, USP6, USP7, UTP11, UTP14C, UTP15, UTP18, UTP25, UTP3, UTP4, UTP6, UTY, UXS1, UXT, VAMP1, VAMP2, VAMP7, VAMP8, VAPA, VASP, VAV1, VAV2, VAX1, VBP1, VCL,
VCP, VCPIP1, VCX2, VCX3A, VCY1B, VDAC1, VDAC2, VDAC3, VDR, VEZF1, VGLL4, VHL, VILL, VIM, VKORC1, VKORC1L1, VLDLR, VMA21, VMP1, VNN2, VOPP1, VPREB3, VPS11, VPS16, VPS18,
VPS26A, VPS28, VPS29, VPS33A, VPS35, VPS36, VPS37A, VPS37C, VPS39, VPS41, VPS45, VPS54, VPS72, VRK1, VRK2, VRK3, VRTN, VSX1, VSX2, VTI1B, VWF, WAC, WAPL, WARS2, WAS,
WASF3, WASL, WBP11, WBP4, WDCP, WDHD1, WDR1, WDR12, WDR18, WDR3, WDR33, WDR36, WDR44, WDR46, WDR48, WDR5, WDR55, WDR7, WDR74, WDR77, WDR89, WEE1, WFIKKN1, WFS1, WHR1,
WHRN, WIPF1, WIPF2, WIZ, WRN, WRNIP1, WSB1, WT1, WTAP, WWOX, WWTR1, XAB2, XAF1, XAGE1B, XBP1, XDH, XIAP, XK, XPC, XPNPEP3, XPO1, XPO4, XPO5, XPO6, XPO7,
XPOT, XRCC1, XRCC3, XRCC4, XRCC5, XRCC6, XRN2, XRRA1, XYLT2, YAF2, YAP1, YARS2, YBX2, YBX3, YIF1A, YIPF1, YIPF2, YIPF3, YIPF4, YIPF6, YKT6, YLPM1, YME1L1, YPEL1, YPEL2,
YTHDC1, YWHAB, YWHAE, YWHAG, YWHAH, YWHAQ, YWHAZ, YY1, YY1AP1, YY2, ZAP70, ZBED1, ZBED2, ZBED3, ZBED4, ZBTB1, ZBTB10, ZBTB14, ZBTB16, ZBTB17, ZBTB18, ZBTB20, ZBTB21, ZBTB24, ZBTB25,
ZBTB26, ZBTB35, ZBTB38, ZBTB39, ZBTB4, ZBTB40, ZBTB43, ZBTB48, ZBTB49, ZBTB5, ZBTB7A, ZBTB7B, ZBTB9, ZC3H14, ZC3H7A, ZC3H7B, ZC3H8, ZC3HAV1, ZC3HC1, ZCCHC14, ZCCHC17, ZCCHC2, ZCCHC4, ZCCHC7, ZCRB1,
ZCWPW1, ZDHHC15, ZDHHC16, ZDHHC17, ZDHHC3, ZDHHC8, ZEB1, ZEB2, ZFAND3, ZFAND5, ZFAT, ZFHX2, ZFHX3, ZFHX4, ZFP14, ZFP3, ZFP30, ZFP36, ZFP36L1, ZFP36L2, ZFP37, ZFP41, ZFP62, ZFP64, ZFP69,
ZFP82, ZFP91, ZFPL1, ZFR, ZFX, ZFY, ZFYVE1, ZFYVE16, ZFYVE26, ZFYVE28, ZGPAT, ZHX1, ZHX2, ZHX3, ZIC1, ZIC2, ZIC3, ZIC4, ZIC5, ZKSCAN2, ZKSCAN3, ZKSCAN5, ZKSCAN7, ZKSCAN8, ZMAT1,
ZMAT2, ZMAT3, ZMAT4, ZMIZ1, ZMIZ2, ZMPSTE24, ZMYM2, ZMYM3, ZMYM4, ZMYM5, ZMYM6, ZMYND11, ZMYND12, ZMYND8, ZNF106, ZNF112, ZNF12, ZNF121, ZNF124, ZNF132, ZNF134, ZNF136, ZNF138, ZNF14, ZNF140,
ZNF141, ZNF142, ZNF146, ZNF148, ZNF155, ZNF157, ZNF16, ZNF160, ZNF165, ZNF174, ZNF177, ZNF182, ZNF189, ZNF19, ZNF195, ZNF197, ZNF2, ZNF20, ZNF200, ZNF202, ZNF205, ZNF207, ZNF208, ZNF211, ZNF212,
ZNF213, ZNF215, ZNF217, ZNF219, ZNF226, ZNF232, ZNF233, ZNF235, ZNF236, ZNF239, ZNF24, ZNF248, ZNF25, ZNF253, ZNF256, ZNF26, ZNF260, ZNF263, ZNF264, ZNF266, ZNF267, ZNF271P, ZNF273, ZNF274, ZNF276,
ZNF277, ZNF280A, ZNF280B, ZNF280D, ZNF282, ZNF285, ZNF300, ZNF311, ZNF317, ZNF318, ZNF319, ZNF32, ZNF320, ZNF322P1, ZNF326, ZNF329, ZNF334, ZNF335, ZNF337, ZNF33A, ZNF34, ZNF341, ZNF343, ZNF346, ZNF35,
ZNF350, ZNF354A, ZNF354B, ZNF358, ZNF362, ZNF366, ZNF367, ZNF37A, ZNF382, ZNF384, ZNF385D, ZNF394, ZNF395, ZNF396, ZNF398, ZNF407, ZNF41, ZNF410, ZNF414, ZNF419, ZNF423, ZNF426, ZNF43, ZNF432, ZNF44,
ZNF445, ZNF451, ZNF468, ZNF471, ZNF473, ZNF479, ZNF483, ZNF484, ZNF491, ZNF496, ZNF500, ZNF501, ZNF506, ZNF512, ZNF512B, ZNF518B, ZNF519, ZNF521, ZNF524, ZNF526, ZNF527, ZNF528, ZNF532, ZNF536, ZNF543,
ZNF547, ZNF549, ZNF550, ZNF552, ZNF554, ZNF557, ZNF558, ZNF559, ZNF560, ZNF561, ZNF562, ZNF565, ZNF566, ZNF567, ZNF571, ZNF572, ZNF576, ZNF585A, ZNF589, ZNF592, ZNF594, ZNF595, ZNF596, ZNF606, ZNF614,
ZNF616, ZNF620, ZNF621, ZNF622, ZNF644, ZNF646, ZNF648, ZNF649, ZNF652, ZNF654, ZNF660, ZNF662, ZNF664, ZNF668, ZNF669, ZNF680, ZNF682, ZNF684, ZNF688, ZNF697, ZNF70, ZNF702P, ZNF706, ZNF709, ZNF711,
ZNF713, ZNF721, ZNF74, ZNF740, ZNF747, ZNF75A, ZNF75D, ZNF763, ZNF764, ZNF768, ZNF77, ZNF771, ZNF772, ZNF780A, ZNF781, ZNF785, ZNF786, ZNF787, ZNF79, ZNF792, ZNF793, ZNF8, ZNF804B, ZNF81, ZNF816,
ZNF818P, ZNF835, ZNF92, ZNF93, ZNFX1, ZNHIT3, ZNRF1, ZNRF2, ZPR1, ZRANB1, ZRANB2, ZRANB3, ZRSR2, ZSCAN10, ZSCAN16, ZSCAN2, ZSCAN20, ZSCAN21, ZSCAN22, ZSCAN26, ZSCAN29, ZSCAN32, ZSWIM2, ZSWIM3, ZW10,
ZWINT, ZXDA, ZXDB, ZYX

Gene set: intracellular organelle
Organized structure of distinctive morphology and function, occurring within the cell. Includes the nucleus, mitochondria, plastids, vacuoles, vesicles, ribosomes and the cytoskeleton. Excludes the plasma membrane. (Gene Ontology, GO_0043229)
Link: http://locate.imb.uq.edu.au/searchpages/HumanGO:0043229.shtml
